Galanin receptor type 1 (GAL1-R)
Therapeutic Target Database, literature-reported target

Gene: GALR1
Synonyms: GALR1; GALR-1; GALNR1; GALN1R; GAL1-R
Class: GPCR rhodopsin
Function: The activity of this receptor is mediated by G proteins that inhibit adenylate cyclase activity. Receptor for the hormone galanin. G protein-coupled peptide receptor activity. Neuropeptide binding. Peptide hormone binding.

Drugs by highest clinical status
Investigative: NAX-5055 (agonist); Galnon (agonist); GwTLNSAGYLLGPHAVGNHRSFSDKNGLTS-CONH2 (inhibitor); [Sar1Gly]GAL-B2 (inhibitor); (Sar)WTLNSAGYLLGPKK(Lys-lauroyl)K (inhibitor); GalB2 (inhibitor); (Sar)WTLNSAGYLLGPKK(Lys-octanoyl)K (inhibitor); (Sar)WTLNSAGYLLGPKK(Lys-decanoyl)K (inhibitor); (Sar)WTLNSAGYLLGPKK(Lys-MPEG4)K (inhibitor); [Sar1Ala]GAL-B2 (inhibitor); GWTLNSAGYLLGPHAV-NH2 (inhibitor); GWTLNSAGYLLGPrPKPQQwFwLL-CONH2 (inhibitor); (Sar)WTLNSAGYLLGPKK(Lys-myristoyl)K (inhibitor); (Sar)WTLNSAGYLLGPKK(Lys-palmitoyl)K (inhibitor); GALANTIDE (inhibitor); Gal-B5 (inhibitor); GALANIN (inhibitor); WTLNSAGYLL-CONH2 (inhibitor); GWTLNSAGYLLGPPPALALA-CONH2 (inhibitor); [N-Me,des-Sar]Gal-B2 (inhibitor); GWTLNSAGYLLGPPPGFSPFR-CONH2 (inhibitor); WTLNSAGYLLGPHAVGNHPSFSDKNGLTS-CONH2 (inhibitor); (Sar)WTLNSAGYLLGPKKKK (inhibitor); [N-Ac,des-Sar]Gal-B2 (inhibitor); (Sar)WTLNSAGYLLGPKK(Lys-stearoyl)K (inhibitor); GWTLNSAGYLLGPRHYINLITRQRY-CONH2 (inhibitor)
